microRNA set: AC164430.1
Species: Mus musculus
Database: miEAA, NPInter mature

microRNAs (6):
- mmu-miR-149-5p
- mmu-miR-299a-5p
- mmu-miR-326-3p
- mmu-miR-328-3p
- mmu-miR-330-5p
- mmu-miR-6395
